poly(U) RNA binding
Caenorhabditis elegans, Gene Ontology annotations

Binding to a sequence of uracil residues in an RNA molecule.

Identifier: GO:0008266
Synonyms: poly(U) binding
Parent terms: is a poly-pyrimidine tract binding
Aspect: molecular function
Evidence codes: IDA direct assay

Genes annotated directly (3):
- fox-1 (Sex determination protein fox-1): enables, IDA PMID:9927456
- larp-1 (La-related protein 1): enables, IDA PMID:18515547
- pos-1 (RNA-binding protein pos-1): enables, IDA PMID:18952820
